Organism: Homo sapiens
Source: Enrichr library Rare Diseases GeneRIF ARCHS4 Predictions
Set type: genes associated with a disease
Resource: https://www.ncbi.nlm.nih.gov/gene/about-generif

Genes (200):
ABCA7, ABTB1, ACTR2, ADAM8, ADAR, ADCY7, ADGRE2, ADGRE5, AKNA, ALOX5, ANXA11, AOAH, AP5B1, APBB1IP, APOBR, ARAP1, ARHGAP27, ARHGAP30, ARHGAP4, ARHGAP45, ARHGAP9, ARHGEF1, ARHGEF2, ARRB2, ATG16L2,
ATP2A3, BCL3, C5AR1, CCDC88B, CCR1, CD300LB, CD4, CDC42SE1, CFP, CHST11, CORO1A, COTL1, CSF2RB, CSK, CTDSP1, CTSS, CYTH1, CYTH4, DENND3, DENND4B, DNM2, DOCK2, DOCK8, DOK3, EFHD2,
EHBP1L1, ELF4, ELL, EMILIN2, EML3, EVI2B, FBRS, FCGR2C, FERMT3, FGR, FMNL1, GAK, GBP2, GMIP, GNAI2, GPSM3, GRK2, GRK6, HCK, HCLS1, HLA-A, HLA-B, HLA-E, IGF2R, IKZF1,
IL10RA, IL17RA, IL6R, IRAK3, IRF1, ISY1-RAB43, ITGAM, ITGAX, KDM2A, KLF13, LAPTM5, LCP1, LCP2, LGALS9, LILRA1, LILRB2, LILRB3, LITAF, LRCH4, LRP10, LRRC25, LSP1, LYN, MAN2B1, MAP3K3,
MAPKAPK2, MCL1, MGAT1, MPEG1, MSN, MX2, MYO1F, MYO1G, MYO9B, NADK, NBEAL2, NCF1, NCF1B, NCF2, NCF4, NCKAP1L, NFAM1, NLRC5, NOD2, NRROS, OGFR, OSCAR, PARP10, PARVG, PBX2,
PICALM, PIK3AP1, PIK3CD, PIK3R5, PILRA, PLCB2, PLEKHO2, PPM1M, PPP1R18, PPP6R1, PREX1, PRKCD, PRMT2IP, PTAFR, PTK2B, PTPN6, PTPRC, PTPRJ, R3HDM4, RAB35, RAPGEF1, RASSF2, RASSF5, RELT, RHOG,
RIN3, RNF166, RPS6KA1, SBNO2, SECTM1, SH3BP1, SHKBP1, SIGLEC9, SIPA1, SLC12A6, SMAP2, SP1, SPI1, SSH2, STAT5B, STAT6, STK40, STX11, STXBP2, SUN2, TAP1, TBC1D2B, TBXAS1, TCIRG1, TEP1,
TGFB1, THEMIS2, TLN1, TLR2, TLR4, TLR8, TMEM127, TNFRSF14, TNFRSF1B, TNIP1, TRAPPC10, TRAPPC14, TRIM25, TYK2, UNC13D, UNC93B1, VASP, VSIR, WAS, WDR81, WIPF1, XPO6, ZDHHC18, ZNF592, ZYX

Gene set: Acute myeloblastic leukemia type 2
